Organism: Aspergillus nidulans FGSC A4
Source: Gene Ontology annotations
Aspect: biological process
Evidence codes: IEA electronic annotation

Genes annotated directly (1):
- ANIA_02733 (uroporphyrinogen decarboxylase HEM12): involved in, IEA

Further genes annotated to more specific terms (11):
- ANIA_00121 (hydroxymethylbilane synthase hemC)
- ANIA_01403 (porphobilinogen synthase HEM2)
- ANIA_04774 (uroporphyrinogen-III C-methyltransferase)
- ANIA_06710 (bifunctional precorrin-2 dehydrogenase/sirohydrochlorin ferrochelatase MET8)
- ANIA_07752 (ferrochelatase HEM15)
- ANIA_10455 (uroporphyrinogen-III synthase HEM4)
- cox10 (protoheme IX farnesyltransferase)
- cox15 (cytochrome c oxidase assembly protein cox15)
- hem13 (coproporphyrinogen oxidase)
- hem14 (oxygen-dependent protoporphyrinogen oxidase)
- hemA (5-aminolevulinic acid synthase HemA)

GO term: porphyrin-containing compound metabolic process
The chemical reactions and pathways involving any member of a large group of derivatives or analogs of porphyrin. Porphyrins consists of a ring of four pyrrole nuclei linked each to the next at their alpha positions through a methine group.
Identifier: GO:0006778
Parent terms: is a tetrapyrrole metabolic process
Child terms with annotated genes: porphyrin-containing compound biosynthetic process (12); heme metabolic process (10); uroporphyrinogen III metabolic process (1)
